Organism: Rattus norvegicus
Source: Gene Ontology annotations
Aspect: biological process
Evidence codes: ISO sequence orthology; ISS sequence or structural similarity

Genes annotated directly (1):
- Plpp6 (phospholipid phosphatase 6): involved in, ISS; ISO

GO term: farnesyl diphosphate catabolic process
The chemical reactions and pathways resulting in the breakdown of farnesyl diphosphate.
Identifier: GO:0045339
Synonyms: farnesyl diphosphate breakdown; farnesyl diphosphate catabolism; farnesyl diphosphate degradation
Parent terms: is a phospholipid catabolic process; is a terpenoid catabolic process; is a farnesyl diphosphate metabolic process
